# CCAAT-binding factor complex (GO:0016602)

Organism: Mus musculus
Source: miEAA, GO Annotations indirect mature

microRNAs (12):
mmu-miR-17-5p mmu-miR-19b-3p mmu-miR-26a-5p mmu-miR-425-5p mmu-miR-451a mmu-miR-377-3p mmu-miR-466m-3p mmu-miR-301b-3p mmu-miR-1b-5p mmu-miR-466o-3p mmu-miR-758-3p mmu-miR-466f-3p
